Organism: Gallus gallus
Source: miEAA, miRBase Seed family mature

microRNAs (1):
gga-miR-6581-5p

microRNA set: GUGAGCU
